duodenal mucosa
Homo sapiens, TISSUES (Jensen lab), knowledge channel; confidence from 1 to 5

The duodenal mucosa (and that of the rest of the intestines) is classified as simple columnar. The cells rest on a basal lamina, which you may be able to make out in this image as a bright line underneath the cells. They sit over the lamina propria, the loose collagenous CT, filled with cells, that constitutes the core of each villus.

Identifier: BTO:0000367
Parent terms: is a intestinal mucosa; part of duodenum
Aspect: BrendaTissueOBO

Genes annotated directly (1):
- ZDHHC7 (zDHHC palmitoyltransferase 7): confidence 4, UniProtKB-RC
